maintenance of cell number
Mus musculus, Gene Ontology annotations

Any process by which the numbers of cells of a particular type or in a tissue are maintained.

Identifier: GO:0098727
Parent terms: is a developmental process
Child terms with annotated genes: skeletal muscle satellite cell maintenance involved in skeletal muscle regeneration (5); stem cell population maintenance (150)
Aspect: biological process
Evidence codes: IEA electronic annotation; IGI genetic interaction; IMP mutant phenotype

Genes annotated directly (10):
- Mecom (MDS1 and EVI1 complex locus): acts upstream of or within, IGI with Prdm16 (occurs in brown adipocyte; occurs in brown fat) PMID:24703692 | involved in, IEA
- Cfap70 (cilia and flagella associated protein 70): acts upstream of or within, IMP PMID:37352829
- Zic3 (zinc finger protein of the cerebellum 3): involved in, IGI with Zic1 PMID:17507568
- Zic1 (zinc finger protein of the cerebellum 1): involved in, IGI with Zic3 PMID:17507568
- Cylc2 (cylicin, basic protein of sperm head cytoskeleton 2): acts upstream of or within, IMP PMID:38013430
- Cylc1 (cylicin, basic protein of sperm head cytoskeleton 1): acts upstream of or within, IMP PMID:38013430
- Jmjd1c (jumonji domain containing 1C): acts upstream of or within, IMP PMID:24006281
- Gimap6 (GTPase, IMAP family member 6): acts upstream of or within, IMP (occurs in T cell) PMID:29718959; IMP (occurs in B cell) PMID:29718959
- Lrrc46 (leucine rich repeat containing 46): acts upstream of or within, IMP (occurs in sperm) PMID:35955660
- Prdm16 (PR domain containing 16): involved in, IEA

Further genes annotated to more specific terms (150):
Hes1, Kdm4c, Cdkn2a, Wdr47, Esrrb, Nodal, Tbx3, Foxo1, Ldb2, Prdm14, Med14, Leo1, Cdh2, Nog, Med30, Mapk8, Braf, Setd1a, Mmp24, Selenon, Eif4e, Mettl3, Sox4, Lsm1, Bcl9,
Med21, Stat3, Rbpj, Gata2, Fgfr3, Med17, Trim8, Med10, Pramel7, Sct, Yap1, Dppa2, Paf1, Lif, Stag2, Cul4a, Smarca4, Nr2e1, Ldb1, Prox1, Tcf7l2, Fancc, Fancd2, Phf19, Aspm,
Nr5a2, Igf2bp1, Bmpr1a, Rtf1, Smc3, Vangl2, Smc1a, Ddx6, Nfix, Ctr9, Rest, Eomes, Igf1, Mcph1, Fzd7, Mettl14, Dll1, Smc5, Lin28a, Sfrp1, Padi4, Tfap2c, Sall4, Tut4, Zhx2,
Srrt, Bsx, Zfp36l2, Wnt7a, Med7, Obox1, Wdr62, Sox9, Kit, Gnl3, Wnt9b, Prrx1, Foxo3, Pofut3, Kat6a, Spi1, Hes5, Med27, Tet1, Lig4, Yme1l1, Med24, Apc, Elf5, Ascl2,
Ss18, Med6, Cdc73, Arid1a, Med12, Klf10, Raf1, Tcf15, Setd6, Nanog, Nipbl, Pelo, Crebbp, Vps72, Gsdma3, Tbx1, Pcm1, Eif4enif1, Pou5f1, Tcf7l1, Hesx1, Tcl1, Lrp5, Bcl9l, Nfib,
Ezh2, Mtf2, Med15, Piwil2, Cdx2, Hook3, Dicer1, Crxos, Nanos2, Jag1, Sox2, Sall1, Med28, Fgf4, Notch1, Six2, Hmga2, Klf4, Fgf10, Tpt1, Fgfr1, Dis3l2, Rif1, Nkap, Ski
